Organism: Homo sapiens
Source: Harmonizome dataset CCLE Cell Line Gene Mutation Profiles
Set type: cell line
Association: gene-cell line associations by mutation of gene in cell line
Measurement: gene mutation by hybrid capture sequencing

Genes (102):
- ACACA (acetyl-CoA carboxylase alpha)
- ADAM28 (ADAM metallopeptidase domain 28)
- ADGRG4 (adhesion G protein-coupled receptor G4)
- ALPK1 (alpha kinase 1)
- ARNT (aryl hydrocarbon receptor nuclear translocator)
- AURKC (aurora kinase C)
- BLM (BLM RecQ like helicase)
- BMP4 (bone morphogenetic protein 4)
- CACNB2 (calcium voltage-gated channel auxiliary subunit beta 2)
- CARD10 (caspase recruitment domain family member 10)
- CARD11 (caspase recruitment domain family member 11)
- CCNT1 (cyclin T1)
- CEP43 (centrosomal protein 43)
- CLTCL1 (clathrin heavy chain like 1)
- COQ8A (coenzyme Q8A)
- CREB3L2 (cAMP responsive element binding protein 3 like 2)
- CSF1R (colony stimulating factor 1 receptor)
- CTBP2 (C-terminal binding protein 2)
- CYP1B1 (cytochrome P450 family 1 subfamily B member 1)
- DNAH8 (dynein axonemal heavy chain 8)
- DYRK1A (dual specificity tyrosine phosphorylation regulated kinase 1A)
- EIF5A (eukaryotic translation initiation factor 5A)
- ETV1 (ETS variant transcription factor 1)
- FGFR3 (fibroblast growth factor receptor 3)
- FLI1 (Fli-1 proto-oncogene, ETS transcription factor)
- FLT3 (fms related receptor tyrosine kinase 3)
- FOXP1 (forkhead box P1)
- GRIA3 (glutamate ionotropic receptor AMPA type subunit 3)
- GUCY2C (guanylate cyclase 2C)
- HIF1A (hypoxia inducible factor 1 subunit alpha)
- HNF1A (HNF1 homeobox A)
- IKBKB (inhibitor of nuclear factor kappa B kinase subunit beta)
- ILK (integrin linked kinase)
- IRS1 (insulin receptor substrate 1)
- ITGB6 (integrin subunit beta 6)
- ITIH6 (inter-alpha-trypsin inhibitor heavy chain family member 6)
- ITPR2 (inositol 1,4,5-trisphosphate receptor type 2)
- JAZF1 (JAZF zinc finger 1)
- KAT6A (lysine acetyltransferase 6A)
- KDM5A (lysine demethylase 5A)
- KLK7 (kallikrein related peptidase 7)
- LAMA1 (laminin subunit alpha 1)
- LATS2 (large tumor suppressor kinase 2)
- MAP2K3 (mitogen-activated protein kinase kinase 3)
- MAP2K6 (mitogen-activated protein kinase kinase 6)
- MAP3K14 (mitogen-activated protein kinase kinase kinase 14)
- MAP3K5 (mitogen-activated protein kinase kinase kinase 5)
- MCF2 (MCF.2 cell line derived transforming sequence)
- MCM3AP-AS1 (MCM3AP antisense RNA 1)
- MECOM (MDS1 and EVI1 complex locus)
- MYLK (myosin light chain kinase)
- NAV3 (neuron navigator 3)
- NCAM1 (neural cell adhesion molecule 1)
- NFIA (nuclear factor I A)
- NIN (ninein)
- NPR1 (natriuretic peptide receptor 1)
- NPRL2 (NPR2 like, GATOR1 complex subunit)
- NR1H2 (nuclear receptor subfamily 1 group H member 2)
- NTRK3 (neurotrophic receptor tyrosine kinase 3)
- NUMA1 (nuclear mitotic apparatus protein 1)
- NUP133 (nucleoporin 133)
- NUP98 (nucleoporin 98 and 96 precursor)
- PAK5 (p21 (RAC1) activated kinase 5)
- PAX3 (paired box 3)
- PAXIP1 (PAX interacting protein 1)
- PDGFRA (platelet derived growth factor receptor alpha)
- PLCG2 (phospholipase C gamma 2)
- PRCC (proline rich mitotic checkpoint control factor)
- PRKAR1A (protein kinase cAMP-dependent type I regulatory subunit alpha)
- PRKDC (protein kinase, DNA-activated, catalytic subunit)
- PSKH2 (protein serine kinase H2)
- PTEN (phosphatase and tensin homolog)
- RANBP17 (RAN binding protein 17)
- RAP1GDS1 (Rap1 GTPase-GDP dissociation stimulator 1)
- RAPGEF2 (Rap guanine nucleotide exchange factor 2)
- RASGRF1 (Ras protein specific guanine nucleotide releasing factor 1)
- RECQL4 (RecQ like helicase 4)
- ROBO2 (roundabout guidance receptor 2)
- RPS6KB1 (ribosomal protein S6 kinase B1)
- RPS6KL1 (ribosomal protein S6 kinase like 1)
- RPTOR (regulatory associated protein of MTOR complex 1)
- SACS (sacsin molecular chaperone)
- SOCS3 (suppressor of cytokine signaling 3)
- STK31 (serine/threonine kinase 31)
- STRADA (STE20 related adaptor alpha)
- STYK1 (STY kinase 1)
- TCL6 (T cell leukemia/lymphoma 6)
- TFEB (transcription factor EB)
- TLR3 (toll like receptor 3)
- TNN (tenascin N)
- TP53 (tumor protein p53)
- TP63 (tumor protein p63)
- TRIM33 (tripartite motif containing 33)
- TRPS1 (transcriptional repressor GATA binding 1)
- TSSK3 (testis specific serine kinase 3)
- TTN (titin)
- TYK2 (tyrosine kinase 2)
- UBE3B (ubiquitin protein ligase E3B)
- VEGFC (vascular endothelial growth factor C)
- WNK2 (WNK lysine deficient protein kinase 2)
- WRN (WRN RecQ like helicase)
- ZNF384 (zinc finger protein 384)

Set: SNU489
cell line derived from central_nervous_system (Cancer Cell Line Encyclopedia)
